Organism: Homo sapiens
Source: Enrichr library TargetScan microRNA 2017
Set type: predicted targets of a microRNA
Resource: http://www.targetscan.org/

Genes (1754):
A1CF, AADACL3, AADACL4, AAK1, AASDH, ABCA1, ABCA13, ABCD2, ABHD16A, ABL2, ACAT2, ACOX1, ACTC1, ACTR2, ACVR1B, ACVR1C, ACVR2B, ADAM12, ADAM22, ADAMDEC1, ADAMTS10, ADAMTS16, ADAMTS2, ADAMTS3, ADAMTS5,
ADAMTS9, ADAMTSL5, ADCY1, ADD3, ADGRF1, ADNP2, ADPRH, AEBP2, AFF2, AFG1L, AGFG1, AGK, AGMO, AGO3, AGPAT3, AGPS, AHCYL2, AHRR, AIDA, AK9, AKAP11, ALDH1L2, ALDH9A1, ALG10B, ALKBH8,
AMER1, AMOT, ANAPC16, ANGPT1, ANGPTL2, ANKRD13C, ANKRD28, ANKRD33B, ANKRD44, ANKRD6, ANTXR1, ANXA4, AOC2, AOPEP, AP1AR, AP4S1, APBB2, APC, AQP3, AQP7, ARB2A, ARF4, ARF6, ARFGEF2, ARGLU1,
ARHGAP29, ARHGAP32, ARHGAP44, ARHGAP6, ARHGEF26, ARHGEF7, ARID1B, ARID3A, ARL1, ARL10, ARL13B, ARMC7, ARMCX1, ARSB, ARSJ, ARTN, ASAP1, ASCC3, ASF1A, ASH1L, ASPH, ATAD3C, ATF7, ATG10, ATL2,
ATP10D, ATP1B3, ATP2A2, ATP5MC3, ATP6AP1, ATP6V1G3, ATP9A, ATRNL1, ATXN3, AXIN2, B3GALNT1, B3GALNT2, B4GALT6, BACE1, BACH2, BANK1, BBS7, BCAR3, BCAT1, BCCIP, BCDIN3D, BCL11A, BCL2L15, BCL7A, BCLAF1,
BDNF, BDP1, BEND2, BEND4, BHLHE41, BIRC3, BMPR2, BNIP3L, BPNT2, BRAP, BRCA1, BRD1, BRI3BP, BRK1, BRWD1, BSN, BST1, BTBD1, BTG1, BTN2A2, BTRC, C10orf90, C11orf58, C11orf87, C12orf75,
C15orf40, C15orf61, C17orf78, C18orf63, C1orf116, C1orf21, C1S, C2CD5, C4orf17, C5orf24, C5orf47, C6orf89, C9orf72, CA10, CA5B, CAB39, CABLES2, CACHD1, CACNA1C, CACNA1E, CACNB3, CACNB4, CADPS, CALB1, CALN1,
CAPN14, CAPN2, CAPN7, CAPRIN1, CARF, CARTPT, CBFB, CBR4, CBX5, CCDC121, CCDC149, CCDC25, CCER1, CCL8, CCN4, CCNG1, CCNI2, CCSER1, CCSER2, CD226, CD47, CD59, CD84, CDC27, CDC42EP3,
CDC73, CDH12, CDH8, CDK1, CDK12, CDK6, CDKN1B, CEBPG, CELF1, CELF2, CELF3, CEP63, CEPT1, CERKL, CERS6, CERT1, CFAP44, CFAP69, CFHR3, CFL2, CFTR, CHD6, CHD9, CHMP1B, CHMP2B,
CHN2, CHRFAM7A, CHRNA5, CHST3, CHST6, CILK1, CIP2A, CLCC1, CLCF1, CLCN4, CLDN18, CLEC3A, CLIC2, CLMN, CLRN3, CLVS1, CLXN, CMPK1, CNDP2, CNGA1, CNOT6, CNOT7, CNR1, CNTN2, CNTNAP3B,
CNTNAP4, COG5, COL12A1, COL18A1, COL19A1, COL24A1, COL4A5, COP1, COPS2, COPS6, COX10, COX11, COX19, CPAP, CPED1, CPLX3, CPNE8, CPXCR1, CR1, CRCP, CREB1, CREB5, CREBRF, CREBZF, CRISP1,
CRISPLD1, CRKL, CRLF3, CRLS1, CRPPA, CSMD3, CSNK1G1, CSNK2A1, CSPP1, CSRNP3, CT47A1, CT47A10, CT47A11, CT47A2, CT47A3, CT47A4, CT47A5, CT47A6, CT47A7, CT47A8, CT47A9, CT47B1, CTHRC1, CTLA4, CTNND2,
CTSC, CTSE, CTSS, CWC22, CWF19L2, CXADR, CXCL14, CYFIP2, CYP27B1, CYP4V2, CYRIA, CYS1, CYSLTR2, DACH1, DAZ1, DAZ2, DAZ3, DAZ4, DCAF10, DCBLD2, DCLK1, DCTN5, DCUN1D1, DCUN1D5, DCX,
DDHD1, DDI1, DDIAS, DDRGK1, DDX18, DDX46, DDX54, DDX60L, DEF8, DEFB127, DENND1B, DEPDC1B, DESI1, DET1, DGCR2, DHRS4L2, DHRS9, DHX33, DIAPH3, DICER1, DIDO1, DIO2, DIP2A, DIRAS1, DIRAS2,
DISC1, DIXDC1, DLC1, DLEU7, DLG5, DLGAP1, DMAC1, DMXL1, DNA2, DNAH11, DNAH5, DNAJB7, DNAJC16, DNAJC18, DNAJC21, DNAJC24, DNAJC27, DNAJC5, DNAL1, DNM1L, DOCK1, DOK6, DPY19L3, DRP2, DSEL,
DSG1, DSG4, DST, DSTYK, DTHD1, DTNA, DTWD2, DUSP1, DUSP16, DVL3, DYNC1LI2, DYRK2, DZIP1, E2F2, EAF1, EARS2, ECHDC1, ECM2, ECPAS, EDA2R, EDC3, EEF2K, EEIG2, EFNA3, EFR3A,
EHBP1, EHD2, EID1, EIF2AK1, EIF2B1, EIF2S1, EIF2S3, EIF3L, EIF4E3, EIF4EBP2, EIF4G2, EIF5A2, ELAC1, ELAPOR1, ELAVL2, ELL2, ELMO1, ELOA, ELOC, EMB, EML4, EML6, EMP2, EN2, ENAH,
ENAM, ENDOV, ENKUR, ENO2, ENOSF1, ENPP4, ENTPD1, ENTPD7, EOLA1, EPB41, EPB41L5, EPCIP, EPHA10, EPHA5, EPHA7, EPM2A, ERAP1, ERAP2, ERBB4, ERCC4, ERG, ERICH3, ESF1, ESPL1, ESYT2,
ETV1, ETV5, ETV6, EVI5, EXD2, EXT2, EYA1, EYA4, F13A1, F13B, F2RL2, F8, FAABTP, FAM110B, FAM120A, FAM131B, FAM133A, FAM133B, FAM135A, FAM13B, FAM153B, FAM161B, FAM168B, FAM184B, FAM217A,
FAM217B, FAM222A, FAM222B, FAM241A, FAM3C, FAM53B, FAM76B, FAM8A1, FAN1, FANK1, FASTKD3, FAT3, FAXC, FBXL14, FBXL20, FBXL7, FBXO21, FBXO22, FBXO33, FBXO34, FBXO45, FBXO47, FBXO8, FCF1, FCRL4,
FEM1A, FFAR4, FGA, FGD6, FGF5, FGFR2, FIBIN, FILIP1L, FKBP14, FKBP5, FLRT3, FLT1, FLT3, FLT4, FLVCR1, FMN1, FMNL2, FMNL3, FMO2, FNBP1L, FOXC1, FOXJ2, FOXN3, FOXQ1, FPR2,
FPR3, FREM2, FRMD4A, FRMD6, FRS2, FRYL, FSCN3, FSHB, FSTL5, FUCA1, FUT8, FXR1, FYB1, FYB2, FZD10, G3BP2, G6PC1, GAB1, GAB2, GAB4, GABRA4, GABRA5, GALNS, GAPVD1, GARIN4,
GAS1, GATA2, GATM, GBP6, GCNT2, GCOM1, GDAP2, GDPD1, GFPT1, GGCX, GHITM, GID4, GINS1, GINS4, GIT2, GKN2, GLIPR1, GLP1R, GLRA3, GLRB, GM2A, GNB4, GNE, GNG12, GNG2,
GNL1, GNL3L, GNPTAB, GOLT1B, GOSR1, GPBP1, GPCPD1, GPD1L, GPR156, GPR174, GPR6, GPR82, GPR85, GPRASP3, GRAMD2B, GRAP2, GRHL2, GRIN2A, GRK4, GRM1, GRPEL2, GSG1, GSK3B, GSR, GTF2A2,
GTF2H1, GUCY1A1, GXYLT1, GYS1, GZF1, H3-3B, H3-5, HAS2, HAUS2, HAUS3, HAUS6, HDAC2, HDAC7, HDHD2, HEMK1, HEMK2, HERC5, HES2, HGSNAT, HHLA2, HIF1A, HIP1, HLA-DOB, HLA-DPB1, HMG20A,
HMGA2, HMGB3, HMGN3, HNRNPA3, HNRNPDL, HNRNPF, HOMER1, HOOK3, HOXA13, HOXB3, HOXD10, HP1BP3, HPGDS, HPS3, HRG, HS2ST1, HSD17B13, HSH2D, HSP90B1, HSPA13, HTR1F, HTR2C, HTR7, HYCC2, ICE2,
ICOS, IDE, IDH3A, IFI44L, IFNA14, IFNA16, IFT38, IFT54, IFT70B, IGDCC4, IGF1, IGF1R, IGSF11, IKZF2, IL12B, IL15, IL16, IL17REL, IL20RA, IL2RB, IL6R, IL6ST, IMPACT, INHBE, INO80D,
INPP5F, INSL3, INSL6, INTS6, INTS7, IRF4, IRS1, IRS2, ISCA1, ITCH, ITGA4, ITGA6, ITGAV, ITGB3, ITIH2, ITPR1, ITPR2, ITPRIPL2, ITSN1, IYD, JADE1, JAK1, JAK2, JAKMIP3, JARID2,
JAZF1, JMJD7-PLA2G4B, JMY, JPH4, KAAG1, KALRN, KASH5, KAT6A, KATNAL1, KBTBD3, KCNA4, KCNB1, KCNJ13, KCNJ8, KCNN3, KCNQ3, KCNRG, KCTD14, KCTD15, KCTD16, KCTD9, KDM4C, KDSR, KIAA0040, KIAA0408,
KIAA0586, KIAA0825, KIAA1549, KIDINS220, KIF1C, KIF23, KIF3C, KIF5C, KIT, KLF12, KLF13, KLF3, KLF9, KLHDC10, KLHDC7B, KLHL21, KLHL24, KLHL28, KLHL42, KLHL6, KLK4, KLRG1, KPNA1, KRABD4, KRT4,
KRT6A, KRTAP2-4, KRTAP3-1, KRTAP4-6, KRTAP7-1, KSR2, KY, L3MBTL4, LAMP2, LARP1B, LARP4, LATS2, LCLAT1, LCORL, LDAH, LEMD3, LEP, LGALS8, LGI2, LGR4, LGSN, LHCGR, LHFPL3, LIFR, LILRA6,
LILRB3, LIN7C, LINC00598, LINC02693, LIPH, LIPJ, LIX1, LLPH, LMO3, LONRF2, LOX, LPCAT2, LPGAT1, LPIN2, LPP, LRBA, LRCH2, LRP10, LRP11, LRRC27, LRRC58, LRRC59, LRRC8B, LRRC8C, LRRC8D,
LRRIQ3, LRRK2, LRRTM3, LTBP2, LTN1, LUZP2, LYPLA1, LYPLAL1, LYRM1, LYSMD3, LYZ, MAB21L3, MACC1, MAGI3, MAML3, MAN1A2, MAP1B, MAP1LC3B, MAP2K1, MAP2K4, MAP3K19, MAP6, MAP7D3, MAPK1IP1L, MAPK6,
MAPRE2, MARCHF8, MARCKS, MARF1, MARK1, MATN1, MATR3, MBD1, MBD4, MBNL1, MBNL3, MBTD1, MCFD2, MCMDC2, MCOLN3, MCTP1, MCTP2, MDH1B, MDM2, MED12L, MED14, MED21, MEF2C, MEGF10, MEIG1,
MEIS1, MEOX1, MESD, MET, METTL8, MEX3C, MEX3D, MFAP3, MFAP3L, MGA, MID1, MIER3, MINAR1, MKRN3, MME, MMP16, MMP8, MMS22L, MNT, MOB3B, MOCS3, MON2, MORC4, MOSMO, MPHOSPH6,
MPV17L, MPZL1, MRE11, MRO, MRPL19, MRPL42, MRTFB, MS4A10, MSR1, MSRB3, MTARC2, MTCL3, MTMR7, MTPN, MTR, MTRF1L, MTSS1, MTSS2, MTX3, MUC21, MXRA5, MYCN, MYL1, MYLK, MYLK3,
MYO19, MYO5A, MYO6, MYOM3, MYRIP, MZT1, N4BP2L1, NAA30, NAA38, NAA50, NAAA, NAB1, NAGA, NAMPT, NAP1L1, NAP1L2, NAP1L3, NAV3, NBEA, NCALD, NCAPH, NCBP1, NCBP2, NCOA7, NDE1,
NDST3, NDUFA5, NDUFC2-KCTD14, NDUFS4, NEDD1, NEGR1, NEMF, NEUROD4, NF1, NFATC3, NHLRC2, NIPA1, NIPA2, NIPAL3, NIPAL4, NIPBL, NIPSNAP3B, NKAIN2, NKD1, NKTR, NLGN1, NLRC3, NMD3, NMRK1, NMT1,
NOTCH2NLA, NPR3, NR1D2, NR3C1, NR5A1, NR5A2, NRCAM, NRIP1, NRK, NSD1, NSD2, NSL1, NSUN5, NUCKS1, NUDT19, NUDT21, NUFIP2, NUP58, NUP93, NUS1, NUTM2D, NWD2, OCIAD1, OCRL, OIP5,
ONECUT2, OPA1, OPRK1, OSBPL10, OSBPL8, OSTM1, OTULIN, P2RX7, PABIR1, PABPC4L, PADI2, PAG1, PAN3, PAPOLG, PAPPA, PAQR3, PARD3B, PARD6B, PARP9, PARPBP, PARS2, PARVA, PATE3, PBRM1, PBX3,
PCDH11X, PCDH11Y, PCDH17, PCDHB10, PCDHB7, PCGF5, PCGF6, PCID2, PCOLCE2, PCYOX1, PDCD1LG2, PDCD2, PDE12, PDE1A, PDE3A, PDE4D, PDE4DIP, PDGFD, PDGFRA, PDIA4, PDK3, PDS5A, PDZD2, PELI1, PELI2,
PEX3, PGAM5, PGD, PGM3, PGM5, PGR, PGS1, PHF12, PHF14, PHF6, PHIP, PHKB, PHLDA1, PHTF2, PHYHIPL, PICALM, PIGM, PIRT, PITPNB, PKHD1L1, PKIB, PKP1, PLA2G12A, PLA2G4A, PLA2G4B,
PLAA, PLAAT3, PLAAT5, PLCD4, PLCL1, PLCXD3, PLEKHA2, PLEKHM3, PLEKHS1, PLGLB1, PLGLB2, PLS3, PLXDC1, PLXNA4, PMAIP1, PMP2, PNN, PNO1, PNOC, PNPLA3, PNPLA4, PNPT1, POLR1D, POLR2M, POLR3A,
POLR3B, POM121, POP1, POTEM, POU2F1, PPARA, PPARGC1B, PPFIA2, PPFIBP1, PPIA, PPIL3, PPIL6, PPM1A, PPM1D, PPM1E, PPME1, PPP1R12B, PPP1R15B, PPP1R3D, PPP2R1B, PPP2R2C, PPP2R5C, PPP3R2, PPP4R4, PPP6R3,
PPTC7, PRAME, PRAMEF18, PRAMEF19, PRDM1, PRDX6, PREX2, PRICKLE1, PRICKLE2, PRKAB2, PRKCI, PRM2, PRMT5, PRMT6, PROP1, PRP4K, PRPS2, PRR23C, PRR27, PRRC1, PRRC2B, PRRC2C, PRRT1, PRRX1, PRSS12,
PSD2, PSD3, PSMD14, PSME3IP1, PSTPIP2, PTBP3, PTCD3, PTEN, PTGER3, PTHLH, PTP4A1, PTPN14, PTPN23, PTPN3, PTPRA, PTPRB, PTPRD, PTS, PURB, PVR, PWWP3B, QKI, QNG1, QSER1, RAB11A,
RAB21, RAB22A, RAB27B, RAB36, RAB6B, RAB9B, RAD21, RAD23B, RAD51B, RAG1, RAG2, RALGAPA1, RALGPS1, RALYL, RANBP6, RAP1A, RAP2C, RASGEF1A, RASSF2, RASSF4, RBBP6, RBBP9, RBFA, RBFOX1, RBM41,
RBM44, RBMS1, RBMS3, RBSN, RCOR3, RD3, RDX, REEP1, REEP3, REG4, REST, REXO4, RFX2, RGS18, RGS5, RGSL1, RHOQ, RHOU, RHOXF2, RHOXF2B, RIC1, RIC3, RIC8B, RIGI, RILPL1,
RIMKLA, RIMS2, RMND5A, RNF103, RNF111, RNF125, RNF13, RNF138, RNF144B, RNF149, RNF170, RNF212, RNF213, RNF26, RNF43, RNF6, RNGTT, ROCK1, ROCK2, RORA, RORB, RPGRIP1L, RPL31, RPP14, RPP30,
RPRD2, RPS6KA3, RPS6KA6, RRAGD, RREB1, RRM2B, RSL1D1, RSPO2, RTL8A, RTL8B, RUFY1, RUFY2, RUFY3, RUNX1T1, RXRA, RYR2, S100PBP, S1PR3, SACS, SALL3, SAMD10, SAMD5, SAMD8, SAMD9L, SARM1,
SATB2, SAYSD1, SBNO1, SC5D, SCARA5, SCN11A, SCN1A, SCN3B, SCN7A, SCP2, SCRG1, SCRN3, SEC11A, SEC14L3, SEC14L5, SEC24A, SEC62, SEC63, SECISBP2L, SEMA3A, SEMA3E, SEMA4D, SEMA5A, SENP5, SEPTIN8,
SERBP1, SERPINB8, SET, SETBP1, SETD2, SFXN1, SGCB, SGCD, SGCE, SH2B3, SH2D1B, SH3PXD2B, SH3RF3, SH3TC2, SHC1, SHC3, SHISAL1, SI, SIM1, SIX4, SLAIN2, SLAMF1, SLAMF6, SLC15A2, SLC17A5,
SLC17A8, SLC17A9, SLC1A2, SLC1A3, SLC22A3, SLC23A1, SLC24A2, SLC25A2, SLC25A21, SLC25A30, SLC25A34, SLC25A4, SLC25A46, SLC25A53, SLC26A4, SLC26A7, SLC2A12, SLC2A13, SLC30A5, SLC30A7, SLC31A1, SLC35D1, SLC35E2A, SLC35E2B, SLC36A2,
SLC37A3, SLC38A1, SLC39A8, SLC49A4, SLC4A10, SLC4A7, SLC5A12, SLC5A3, SLC5A7, SLC5A8, SLC66A1LP, SLC6A14, SLC6A15, SLC71A1, SLC7A11, SLC7A14, SLC9A6, SLC9C1, SLCO2B1, SLITRK1, SLITRK4, SLK, SMAD2, SMAD4, SMAD9,
SMARCAD1, SMG1, SMTNL2, SNAPC3, SNX13, SNX19, SNX22, SNX24, SNX29, SNX30, SNX33, SOAT1, SORCS1, SORT1, SOS1, SOX30, SOX6, SP4, SPATA2, SPCS3, SPDYA, SPIN4, SPMIP4, SPOP, SPPL2A,
SPPL3, SPRY3, SPRYD7, SPTBN1, SPTSSA, SPZ1, SRCIN1, SREK1IP1, SRFBP1, SRI, SRP19, SRP72, SRSF11, SRSF6, SRSF8, SS18L1, SSX2IP, ST18, ST6GAL2, ST6GALNAC2, ST6GALNAC3, ST7L, ST8SIA1, ST8SIA2, ST8SIA3,
STAM2, STAMBP, STAU2, STBD1, STC2, STEAP1B, STIM2, STK17B, STK38L, STK4, STOM, STRADB, STRBP, STRN, STRN3, STX12, STX17, STX1B, STX7, STXBP1, STXBP5, STXBP5L, SUB1, SULF1, SUN1,
SUPT7L, SUSD4, SV2B, SWAP70, SYAP1, SYCE1, SYNC, SYNJ2, SYS1, SYT11, SYT14, SYT9, SYTL5, TAB3, TACR1, TAFA2, TAGAP, TANC2, TAOK1, TATDN2, TBC1D1, TBC1D20, TBC1D8B, TBL1XR1, TCAIM,
TCEAL8, TDP2, TEAD1, TEC, TENM1, TENT4A, TENT5A, TET2, TFAP2B, TFAP2D, TFDP2, TFEC, TFPI, TGFB3, THAP10, THAP6, THEMIS, THRB, THSD7B, TIA1, TIAM1, TIGD6, TIMM50, TIPRL, TK2,
TLCD2, TLK1, TLL1, TLR4, TM2D3, TM4SF18, TMC8, TMCO1, TMED10, TMED5, TMEM115, TMEM132D, TMEM144, TMEM167A, TMEM169, TMEM170A, TMEM174, TMEM196, TMEM236, TMEM237, TMEM245, TMEM267, TMEM33, TMEM38B, TMEM41A,
TMEM41B, TMEM44, TMEM47, TMEM50B, TMEM60, TMEM86A, TMEM87B, TMEM97, TMOD2, TMPO, TMTC2, TMX1, TNFSF11, TNFSF13B, TNFSF15, TNK1, TNKS, TNKS2, TNNI1, TNPO1, TNRC6B, TNS1, TOMM34, TOR1AIP2, TOX4,
TP53INP1, TP53INP2, TPD52L1, TPD52L3, TRA2A, TRAM2, TRAPPC10, TRAT1, TRIM14, TRIM2, TRIM23, TRIM24, TRIM25, TRIM34, TRIM41, TRIM6-TRIM34, TRIM66, TRIM67, TRIM68, TRIM9, TRIQK, TRMT10B, TRMT1L, TRMT9B, TRNAU1AP,
TRPC5, TRPM6, TSHZ2, TSLP, TSPAN32, TSPAN6, TSR1, TTC21B, TTC27, TTC28, TTC7A, TTYH2, TWIST2, TXNL4B, TYW5, U2SURP, UBAP1, UBASH3B, UBE2D1, UBE2D2, UBFD1, UBOX5, UBR1, UBR5, UBXN10,
UBXN2B, UFD1, UGT2A3, UHMK1, UMODL1, UNC5B, UNC5C, UNC80, UQCRB, USH2A, USP1, USP13, USP3, USP36, USP47, USP49, USP9Y, UTP11, UTP14C, UTP23, UTP25, UVRAG, VAMP7, VANGL2, VASH2,
VAT1L, VDAC1P5, VEGFA, VEPH1, VEZF1, VEZT, VGLL2, VHL, VIRMA, VIT, VMA21, VPS37D, VWA2, WASHC4, WDFY1, WDFY2, WDR26, WDR31, WDR33, WDR36, WDR82, WFDC9, WIPF3, WIPI2, WRN,
WTAP, WWC2, WWP1, XAB2, XK, XPNPEP1, XPO4, XRCC2, YIPF6, YME1L1, YOD1, YTHDC1, YTHDF3, ZBTB1, ZBTB2, ZBTB21, ZBTB33, ZBTB39, ZBTB41, ZBTB44, ZBTB5, ZBTB8A, ZC3HAV1, ZCCHC14, ZDBF2,
ZDHHC2, ZDHHC21, ZDHHC3, ZEB1, ZEB2, ZFAND1, ZFAND5, ZFHX3, ZFYVE16, ZHX3, ZIC1, ZIC4, ZKSCAN1, ZKSCAN2, ZKSCAN4, ZKSCAN8, ZMAT3, ZMPSTE24, ZMYM3, ZNF12, ZNF133, ZNF140, ZNF148, ZNF184, ZNF185,
ZNF195, ZNF2, ZNF215, ZNF22, ZNF22-AS1, ZNF236, ZNF24, ZNF248, ZNF264, ZNF275, ZNF280C, ZNF286A, ZNF286B, ZNF292, ZNF302, ZNF319, ZNF320, ZNF322, ZNF333, ZNF354A, ZNF37A, ZNF407, ZNF416, ZNF417, ZNF431,
ZNF441, ZNF471, ZNF543, ZNF548, ZNF549, ZNF562, ZNF566, ZNF568, ZNF569, ZNF572, ZNF577, ZNF578, ZNF586, ZNF589, ZNF592, ZNF605, ZNF621, ZNF627, ZNF629, ZNF641, ZNF649, ZNF652, ZNF654, ZNF665, ZNF677,
ZNF678, ZNF695, ZNF696, ZNF704, ZNF71, ZNF714, ZNF75A, ZNF765, ZNF772, ZNF780A, ZNF780B, ZNF782, ZNF793, ZNF80, ZNF81, ZNF830, ZNF84, ZNF880, ZNRF2, ZRANB2, ZSCAN18, ZSCAN20, ZSCAN22, ZSCAN23, ZSWIM5,
ZXDA, ZXDB, ZXDC, ZYG11B

Gene set: hsa-miR-3171
